endomembrane system organization
Homo sapiens, Harmonizome dataset GO Biological Process Annotations 2025

A process that is carried out at the cellular level which results in the assembly, arrangement of constituent parts, or disassembly of the endomembrane system. (Gene Ontology, GO_0010256)

Link: http://amigo.geneontology.org/amigo/term/GO:0010256
Set type: biological process
Association: gene-biological process associations from curated gene annotations
Measurement: association by literature curation

Genes (197):
A4GALT, AKR1B10, AKTIP, ALS2, ANK3, ANXA8L1, AP3D1, ARFGEF1, ARFGEF2, ARHGAP21, ARHGEF7, ATL2, ATL3, ATP8B1, ATP8B2, ATP8B3, ATP8B4, BAG5, BCL11B, BLZF1, BNIP1, CAV2, CAV3, CDC42, CHMP2B,
CLASP1, CLASP2, COG1, COG2, COG3, COG4, COG5, COG6, COG7, COG8, CR1, CSNK1A1, CSNK1D, CTDNEP1, CUL7, DES, DMPK, DNAJC13, DNM1, DNM1L, DOP1B, DYM, DYNC2H1, EIF2AK3, EXOC8,
FAM174B, FBXW8, FHIP1B, GAK, GARIN4, GOLGA2, GOLGA6A, GOLGA6B, GOLGA6C, GOLGA6D, GOLGA8A, GOLGA8B, GOLGA8H, GOLGA8J, GOLGA8K, GOLGA8M, GOLGA8N, GOLGA8O, GOLGA8Q, GOLGA8R, GOLGA8S, GOLGA8T, GOLGB1, GOLPH3, GOLPH3L,
GORASP1, GORASP2, HACE1, HOOK1, HOOK2, HOOK3, HUWE1, JAGN1, LAMTOR1, LAPTM4B, LEMD2, LMAN1, LMNA, LMNB1, LMNB2, LNPK, LRRK2, LYSMD3, MAPK15, MIA3, MYO18A, NHERF1, NPLOC4, NSFL1C, NUP155,
NUP93, OBSL1, OPTN, OSBPL2, PHETA1, PHETA2, PI4K2A, PI4K2B, PLEKHA3, PLEKHF1, PLEKHF2, PLEKHJ1, PLEKHM2, PRKD1, PTGES2, RAB1A, RAB1B, RAB22A, RAB29, RAB2A, RAB2B, RAB30, RAB43, RAB6B, RAB8A,
REEP3, REEP4, REEP5, REEP6, RNF112, RNF26, RTN4, SEC16A, SEC16B, SEC23IP, SEC31A, SEC31B, SEC61A1, SERP1, SLC6A4, SMPD4, SNX10, SNX33, SPTBN1, SPTBN5, SPTSSB, SQSTM1, SRGN, STX17, SURF4,
SYNE1, SYNGR1, SYNGR2, SYP, TANGO2, TBC1D20, TJAP1, TLCD1, TLCD2, TMCC1, TMED1, TMED10, TMED2, TMED3, TMED4, TMED6, TMED7, TMED9, TMEM170A, TMEM201, TOR1A, TOR1AIP2, TOR1B, TRAPPC11, TRAPPC12,
TRAPPC8, TRIP11, UBR4, UBXN2A, UBXN2B, USP50, USP6NL, USP8, VAPA, VAPB, VMP1, VPS11, VPS13B, VPS18, VPS33B, VPS4A, VPS51, WASHC4, WASHC5, ZFP69B, ZNF501, ZW10
